Reduced circulating leukotriene C4 concentration
Homo sapiens, Human Phenotype Ontology gene annotations

An abnormally decreased concentration of leukotriene C4 in the blood circulation.

Identifier: HP:0030390
Parent terms: is a Abnormal circulating icosanoid concentration

Genes with this phenotype in their diseases (1):
- LTC4S (leukotriene C4 synthase): Leukotriene C4 Synthase Deficiency (OMIM:614037)
